chromosomal region (GO:0098687)
Caenorhabditis elegans, WormEnrichr library GO Cellular Component GeneRIF

Set type: genes linked to the term through PubMed papers that mention both

Genes (13):
bub-1, bub-3, capg-1, coh-3, coh-4, ess-2, knl-1, plk-1, plk-2, rpm-1, scc-3, syp-4, wapl-1
